1-alkylglycerophosphocholine O-acyltransferase activity
Gallus gallus, Gene Ontology annotations

Catalysis of the reaction: 1-alkyl-sn-glycero-3-phosphocholine + acyl-CoA = 1-alkyl-2-acyl-sn-glycero-3-phosphocholine + CoA.

Identifier: GO:0047191
Parent terms: is a acyltransferase activity, transferring groups other than amino-acyl groups
Aspect: molecular function
Evidence codes: IEA electronic annotation

Genes annotated directly (1):
- LPCAT1 (lysophosphatidylcholine acyltransferase 1): enables, IEA
